# PVNL

Organism: Caenorhabditis elegans
Source: WormBase anatomy annotations

Interneuron/motor neuron, posterior ventral cord, few synapses

Genes expressed here (11):
- unc-73 (CRAL-TRIO domain-containing protein;DH domain-containing protein;Rho guanine nucleotide exchange factor 26;Triple functional domain protein): WBPaper00003027
- lin-29 (C2H2-type domain-containing protein;Zinc finger transcription factor lin-29): WBPaper00055982
- unc-3 (Transcription factor unc-3): WBPaper00049020
- mpz-1 (PDZ domain-containing protein): WBPaper00028370
- lin-41 (Protein lin-41): WBPaper00061922
- vab-15 (Homeobox protein vab-15): uncertain, WBPaper00029055
- mps-3 (MiRP K channel accessory Subunit): WBPaper00025063
- pdf-1 (Pigment dispersing factor homolog pdf-1): WBPaper00041718; WBPaper00060815
- unc-17 (Vesicular acetylcholine transporter unc-17): WBPaper00049020
- ceh-9 (Homeobox protein ceh-9): WBPaper00060123; WBPaper00060815
- ceh-14 (LIM/homeobox protein ceh-14): WBPaper00003981; WBPaper00042307; WBPaper00049020; 2 more

Genes expressed here: WBPaper00060123 (17):
ceh-100, ceh-21, ceh-30, ceh-38, ceh-39, ceh-41, ceh-44, ceh-48, ceh-58, ceh-74, ceh-82, ceh-88, lim-7, nob-1, php-3, zag-1, zfh-2

Genes expressed here: WBPaper00060815 (4):
flp-7, acr-5, inx-19, oig-1

Identifier: WBbt:0004084
Parent terms: is a lumbar left ganglion neuron; is a PVN
